TG-C
Homo sapiens, DGIdb

Targets (4):
- TGFB1 (transforming growth factor beta 1): TTD
- TGFBR1 (transforming growth factor beta receptor 1): TdgClinicalTrial
- TGFBR2 (transforming growth factor beta receptor 2): TdgClinicalTrial
- TGFBR3 (transforming growth factor beta receptor 3): TdgClinicalTrial
